PMC9538974-JCB 202111137 TableS3.xlsx-AD16 EX527 Up Genes GO BP-Unnamed 59
Homo sapiens, Enrichr library Rummagene signatures

Study: PMC9538974
Set type: gene sets mined from supplementary tables of open-access papers
Resource: https://rummagene.com/

Labelled up (17):
- ADCY9 (adenylate cyclase 9)
- AUTS2 (activator of transcription and developmental regulator AUTS2)
- BMP6 (bone morphogenetic protein 6)
- CELSR2 (cadherin EGF LAG seven-pass G-type receptor 2)
- CERS2 (ceramide synthase 2)
- DDR2 (discoidin domain receptor tyrosine kinase 2)
- GLG1 (golgi glycoprotein 1)
- GRB10 (growth factor receptor bound protein 10)
- MAP4K4 (mitogen-activated protein kinase kinase kinase kinase 4)
- NEDD4 (NEDD4 E3 ubiquitin protein ligase)
- PLXNA3 (plexin A3)
- PTPRM (protein tyrosine phosphatase receptor type M)
- RAB12 (RAB12, member RAS oncogene family)
- SFRP5 (secreted frizzled related protein 5)
- SLC27A1 (solute carrier family 27 member 1)
- SLC7A5 (solute carrier family 7 member 5)
- STX3 (syntaxin 3)
